Gene list: gap43
Species: Homo sapiens
Database: Harmonizome dataset GeneRIF Biological Term Annotations
Description: growth associated protein 43. The protein encoded by this gene has been termed a 'growth' or 'plasticity' protein because it is expressed at high levels in neuronal growth cones during development and axonal regeneration. This protein is considered a crucial component of an effective regenerative response in the nervous system. Alternatively spliced transcript variants encoding distinct isoforms have been found for this gene. [provided by RefSeq, Jul 2008] (NCBI Entrez Gene Database, 2596)
Set type: biological term
Association: gene-biological term associations from literature-supported statements describing functions of genes
Measurement: association by literature curation

Genes (11):
- TH (tyrosine hydroxylase)
- LYPLA2 (lysophospholipase 2)
- PREP (prolyl endopeptidase)
- ELAVL4 (ELAV like RNA binding protein 4)
- CDKN1C (cyclin dependent kinase inhibitor 1C)
- NTRK1 (neurotrophic receptor tyrosine kinase 1)
- CDKN1A (cyclin dependent kinase inhibitor 1A)
- NGFR (nerve growth factor receptor)
- GAP43 (growth associated protein 43)
- TP53 (tumor protein p53)
- NOS2 (nitric oxide synthase 2)
